Gene list: Side-population cell:Undefined
Species: Homo sapiens
Database: Enrichr library CellMarker Augmented 2021
Set type: marker genes of a cell type
Resource: http://biocc.hrbmu.edu.cn/CellMarker/

Genes (103):
- ABCC3 (ATP binding cassette subfamily C member 3)
- ADGRF4 (adhesion G protein-coupled receptor F4)
- AGR2 (anterior gradient 2, protein disulphide isomerase family member)
- AHR (aryl hydrocarbon receptor)
- ALS2CL (ALS2 C-terminal like)
- ANXA1 (annexin A1)
- ANXA2 (annexin A2)
- ANXA3 (annexin A3)
- ANXA8 (annexin A8)
- AP1M2 (adaptor related protein complex 1 subunit mu 2)
- ARHGEF34P (Rho guanine nucleotide exchange factor 34, pseudogene)
- ARHGEF35 (Rho guanine nucleotide exchange factor 35)
- ARHGEF5 (Rho guanine nucleotide exchange factor 5)
- ARL14 (ARF like GTPase 14)
- B3GNT3 (UDP-GlcNAc:betaGal beta-1,3-N-acetylglucosaminyltransferase 3)
- BACE2 (beta-secretase 2)
- BTC (betacellulin)
- C19orf33 (chromosome 19 open reading frame 33)
- C1orf116 (chromosome 1 open reading frame 116)
- CAPN2 (calpain 2)
- CBLC (Cbl proto-oncogene C)
- CD24 (CD24 molecule)
- CD44 (CD44 molecule (IN blood group))
- CD9 (CD9 molecule)
- CDC50B (cell division cycle 50 P4-ATPase accessory subunit B)
- CDCP1 (CUB domain containing protein 1)
- CEACAM6 (CEA cell adhesion molecule 6)
- CLDN1 (claudin 1)
- COL17A1 (collagen type XVII alpha 1 chain)
- CXCL1 (C-X-C motif chemokine ligand 1)
- EHF (ETS homologous factor)
- EMP1 (epithelial membrane protein 1)
- EPHA2 (EPH receptor A2)
- EVPL (envoplakin)
- F2RL1 (F2R like trypsin receptor 1)
- F3 (coagulation factor III, tissue factor)
- FGFBP1 (fibroblast growth factor binding protein 1)
- GJB3 (gap junction protein beta 3)
- GJB4 (gap junction protein beta 4)
- GJB5 (gap junction protein beta 5)
- GPR39 (G protein-coupled receptor 39)
- GPRC5A (G protein-coupled receptor class C group 5 member A)
- IL22RA1 (interleukin 22 receptor subunit alpha 1)
- ITGA2 (integrin subunit alpha 2)
- ITGA3 (integrin subunit alpha 3)
- ITGA6 (integrin subunit alpha 6)
- ITGB1 (integrin subunit beta 1)
- ITGB4 (integrin subunit beta 4)
- ITGB6 (integrin subunit beta 6)
- KLF4 (KLF transcription factor 4)
- KLF5 (KLF transcription factor 5)
- KRT15 (keratin 15)
- KRT16 (keratin 16)
- KRT19 (keratin 19)
- KRT5 (keratin 5)
- KRT6A (keratin 6A)
- KRT6B (keratin 6B)
- KRT7 (keratin 7)
- KRT80 (keratin 80)
- LAD1 (ladinin 1)
- LAMB3 (laminin subunit beta 3)
- LAMC2 (laminin subunit gamma 2)
- LCN2 (lipocalin 2)
- LGALS3 (galectin 3)
- MALL (mal, T cell differentiation protein like)
- MISP (mitotic spindle positioning)
- MST1R (macrophage stimulating 1 receptor)
- MYOF (myoferlin)
- NT5E (5'-nucleotidase ecto)
- PADI1 (peptidyl arginine deiminase 1)
- PERP (p53 apoptosis effector related to PMP22)
- PI3 (peptidase inhibitor 3)
- PKP3 (plakophilin 3)
- PLAU (plasminogen activator, urokinase)
- PLEK2 (pleckstrin 2)
- PRSS22 (serine protease 22)
- PRSS23 (serine protease 23)
- RAB25 (RAB25, member RAS oncogene family)
- RAB27B (RAB27B, member RAS oncogene family)
- RASSF10 (Ras association domain family member 10)
- S100A10 (S100 calcium binding protein A10)
- S100A14 (S100 calcium binding protein A14)
- S100A16 (S100 calcium binding protein A16)
- S100A2 (S100 calcium binding protein A2)
- S100A6 (S100 calcium binding protein A6)
- SACK1B (scaffolding CK1 anchoring protein B)
- SCEL (sciellin)
- SCNN1A (sodium channel epithelial 1 subunit alpha)
- SDR16C5 (short chain dehydrogenase/reductase family 16C member 5)
- SERPINB5 (serpin family B member 5)
- SFN (stratifin)
- SH3RF2 (SH3 domain containing ring finger 2)
- SLPI (secretory leukocyte peptidase inhibitor)
- TACSTD2 (tumor associated calcium signal transducer 2)
- TGFA (transforming growth factor alpha)
- TGFBI (transforming growth factor beta induced)
- TGFBR2 (transforming growth factor beta receptor 2)
- THBS1 (thrombospondin 1)
- TM4SF1 (transmembrane 4 L six family member 1)
- TNS4 (tensin 4)
- TRIM29 (tripartite motif containing 29)
- TSPAN1 (tetraspanin 1)
- ZNF860 (zinc finger protein 860)
